Increased Liver Cholesterol Level MP:0010027
Mus musculus, Enrichr library MGI Mammalian Phenotype Level 4 2024

Set type: genes associated with a phenotype
Resource: http://www.informatics.jax.org/

Genes (28):
Lipa, Mir122, Gpat3, Ralgapa1, Sik3, Abcg1, Epm2a, Nr1h4, Ces1g, Stard3, Npc2, Gramd1c, Lep, Osmr, Nr1h3, Dbi, Mttp, Srebf1, Acot12, Sar1b, Npc1, Sirt3, Pon3, Ldlr, Apof,
Lrp6, Wdfy2, Rgn
